Organism: Drosophila melanogaster
Source: Alliance of Genome Resources curated wild-type expression

Genes expressed here (32):
- Mef2 (Myocyte enhancer factor 2): (embryonic stage 13, immunohistochemistry) PMID:11714674; (embryonic stage 11, in situ reporter) PMID:10545248; 4 more
- sing (singles bar): (embryonic stage 13, RNA in situ) PMID:17537424; (embryonic stage 12, RNA in situ) PMID:17537424; 1 more
- dock (dreadlocks): (embryonic stage 14, immunohistochemistry) PMID:22992459
- E(spl)m2-BFM (Enhancer of split m2, Bearded family member): (embryonic stage 15, RNA in situ) PMID:10903170; (embryonic stage 14, RNA in situ) PMID:10903170; 1 more
- slp1 (sloppy paired 1): (embryonic stage 11, RNA in situ) PMID:22378636
- numb (numb): (embryonic stage 12, immunohistochemistry) PMID:9428422
- Fas3 (Fasciclin 3): (embryonic stage 11, immunohistochemistry) PMID:14757637; (embryonic stage 16, immunohistochemistry) PMID:21387145
- jumu (jumeau): (embryonic stage 11, RNA in situ) PMID:22378636; (embryonic stage 11, RNA in situ) PMID:22814603; 2 more
- FoxL1 (Forkhead box L1): (embryonic stage 11, RNA in situ) PMID:22378636
- twi (twist): (embryonic stage 14, immunohistochemistry) PMID:18407256; (embryonic stage 13, immunohistochemistry) PMID:18407256; 1 more
- Hand (hand): (embryonic stage 11, RNA in situ) PMID:17094947
- kirre (kin of irre): (embryonic stage 14, immunohistochemistry) PMID:21571220; (pupal stage, in situ reporter) PMID:15537687; 21 more
- lbl (ladybird late): (embryonic stage 11, RNA in situ) PMID:16733548
- nau (nautilus): (embryonic stage 12, immunohistochemistry) PMID:23942517
- rost (rolling stone): (embryonic stage 14, in situ reporter) PMID:9230076; (embryonic stage 11, in situ reporter) PMID:9230076; 8 more
- rols (rolling pebbles): (embryonic stage 14, immunohistochemistry) PMID:21571220; (embryonic stage 13, in situ reporter); 2 more
- phyl (phyllopod): (embryonic stage 11, RNA in situ) PMID:16733548
- caup (caupolican): (embryonic stage 12, immunohistochemistry) PMID:21811416
- rst (roughest): (embryonic stage 13, immunohistochemistry) PMID:11684659; (embryonic stage 14, immunohistochemistry) PMID:11684659; 2 more
- jeb (jelly belly): (embryonic stage 11, immunohistochemistry) PMID:14757637
- CG5080 (uncharacterized protein): (embryonic stage 12, RNA in situ) PMID:22378636
- kn (knot): (embryonic stage 13, immunohistochemistry) PMID:10068642; (embryonic stage 12, immunohistochemistry) PMID:10068642; 2 more
- Ndg (Nidogen): (embryonic stage 11, in situ reporter) PMID:22378636; (embryonic stage 11, RNA in situ) PMID:16733548
- croc (crocodile): (embryonic stage 11, RNA in situ) PMID:22378636
- Mhcl (Myosin heavy chain-like): (embryonic stage 14, RNA in situ) PMID:23246571
- slou (slouch): (embryonic stage 11, immunohistochemistry) PMID:8049469; (embryonic stage 12, immunohistochemistry) PMID:8049469
- vg (vestigial): (embryonic stage 14, immunohistochemistry) PMID:8049469; (embryonic stage 16, immunohistochemistry) PMID:10359699
- sls (sallimus): (embryonic stage 14, immunohistochemistry) PMID:11709189; (embryonic stage 17, immunohistochemistry) PMID:11709189; 5 more
- ara (araucan): (embryonic stage 12, immunohistochemistry) PMID:21811416
- Con (Connectin): (embryonic stage, immunohistochemistry) PMID:1505024
- Nep4 (Neprilysin 4): (embryonic stage 14, immunohistochemistry) PMID:19880729; (embryonic stage 13, immunohistochemistry) PMID:19880729; 4 more
- mib2 (mind bomb 2): (embryonic stage 11, immunohistochemistry) PMID:17954605; (embryonic stage 11, immunohistochemistry) PMID:18216171; 3 more

Further genes annotated to more specific terms (3):
- Poxm (Pox meso)
- eve (even skipped)
- rho (rhomboid)

Structure: muscle founder cell
A mononucleate cell of the embryo that determines the properties of a myofiber. It arises by asymmetric division of a muscle progenitor and does not proliferate further. There is one founder cell for each embryonic/larval somatic or visceral muscle. At the beginning of the fusion process, it fuses with one fusion competent cell. Additional fusion events follow, with other fusion competent cells being recruited by the founder cell.
Identifier: FBbt:00005084
Synonyms: FC
Parent terms: is a embryonic myoblast
Child terms with annotated genes: abdominal ventral acute muscle 1 founder cell (2); abdominal ventral acute muscle 2 founder cell (2); abdominal ventral acute muscle 3 founder cell (2); abdominal dorsal oblique muscle 3 founder cell (4); abdominal lateral oblique muscle 1 founder cell (2); abdominal dorsal transverse muscle 1 founder cell (5); abdominal ventral transverse muscle 1 founder cell (1)
